# SALL2 (spalt like transcription factor 2)

Organism: Homo sapiens
Source: ChEA3 tissue library, skin
Content: genes co-expressed with the factor in samples of this tissue

Co-expressed genes (300):
CAMKV, RCOR2, CBX2, IGF2BP1, TUBB2B, PDZD4, CRMP1, PHF21B, KCNQ2, FGFBP3, ADD2, NKAIN1, ZNF423, SALL4, KIF5C, FAM131B, TRIM71, TRIM24, CCDC177, WSCD1, MAGEL2, SEPHS1, LIN28B, TMEM132B, PDE9A,
GALNT17, PROM1, CRABP1, RIMS4, ZDHHC22, USP44, LIN28A, ACVR2B, SHD, CACNG7, PHC1, CECR2, VRTN, CACNG5, TMEM151B, ARID3B, IGFBPL1, SNRPN, CENPVL1, RP11-141O19.1, SYT6, LRRN1, CALB1, SEPTIN3, KIF1A,
MEX3A, UNC5D, NR6A1, ZIC2, ZIC5, NXPH1, BRSK2, IGDCC3, GAL3ST3, NLGN3, KIRREL2, GABRB3, ZIC3, TAFA4, LRRC3B, CNTNAP2, TUNAR, KLHL23, PHC1P1, GRID2, TMEM121B, UNC13A, DNMT3B, CRIP3, YBX2,
BNIP3P9, PODXL, CRIPTO, BEND4, IL17RD, PPM1E, PROKR1, LRIG1, FIGNL2, TMEM178B, TOX3, SOX3, GLDC, OTX2, MSH2, ZDHHC19, RHBDL3, ADCYAP1R1, KLHDC7A, L1TD1, ZSCAN10, JARID2, SYT1, NMRK2, ALPL,
CNMD, NXPH2, ENTREP2, NIPSNAP1, JPH3, SLC7A3, NLGN4X, PSIP1, AASS, CELSR3, OGDHL, CRYGEP, PLPPR3, JPH4, PTPRD, TERF1, GPC4, ZFP42, SINHCAF, TEAD2, GABRA5, VASH2, NASP, N4BP3, RP11-554D14.2,
BTBD17, COL26A1, CHST4, HRH3, EFNA2, IGF2BP3, LL0XNC01-16G2.1, MSANTD3-TMEFF1, ADGRL2, MSX2P1, SCN4A, SPSB4, RP1-302G2.5, PLCH1, SYT4, CTD-2561J22.2, LRFN2, SLC2A3, CCDC92B, FGFR4, SEMA5B, PIPOX, CENPV, RP5-1155K23.4, COL2A1,
NLN, TET1, KDM1A, SOX2, C16orf96, BCL9, STRBP, PODXL2, LHFPL4, KCNG3, FZD5, CLDN6, APELA, CBS, KLKB1, LARP7, TMEFF1, JAKMIP2, CD200, ZSCAN1, DPYSL3, C13orf42, ENHO, PRR36, MSI1,
GPC2, TTBK1, PTPRZ1, PABPC1L2B, CRB2, ANOS1, IGLON5, MYCN, ANKRD24, EHMT2, SYT3, DGKK, PATZ1, LRRC4B, SCAMP5, TENM3, ZMYM3, RND2, NELL2, HIP1, DPPA4, ANKRD18CP, SMO, KDR, CHST8,
JADE1, POLR3G, NUP210, HIC2, RBPMS2, TACR3, PRM1, LAPTM4B, FREM2, RAB3C, UCMA, IGFBP2, MARCKSL1, ADCY5, PRDM14, TCF3, MYH10, RAB17, ATP1A2, PALM3, CTNND2, VWDE, SYT2, FXYD6, PLA2G3,
IGSF21, RASL11B, CD24, CHD7, GPR19, C19orf84, FZD3, WNK3, AIF1L, NNAT, SNAI3, NUDT10, FAM163B, CACNA1I, PLEKHG4B, GRIK5, KCNH2, NCAN, ARVCF, UGP2, PEG10, PURG, CRISPLD1, FAM169A, ITLN2,
MCRIP2P1, NES, TRIM28, NAP1L3, EPHA1, PDYN, MFSD6L, MYCLP1, GDF3, RAB15, SCG3, SOX11, ATP1A3, KCNK5, DPEP3, KCNH8, PRKCG, PIM2, RP11-524C21.1, PRSS46P, SEMA6A, SMPDL3B, ZNF48, FNBP1L, RP11-216N14.5,
BUB1B, B4GALNT4, MSH6, LY6L, AKAP1, PRSS44P, TMSB15A, FIMP1, PROKR2, RP11-420K14.3, RP11-364B14.3, PFAS, HCN4, SLC16A1, HTR7, AC027612.4, ADCY2, ORC1, PRSS50, ZBTB12, PTPN5, SMARCA5, HDAC2, PCDHA11, ZNF589
